Curated Gene Ontology annotations of one organism
Evidence codes: EXP inferred from experiment

plasma membrane (cellular component, GO:0005886)
- citP (Citrate transporter CitP): located in, EXP PMID:9572922; located in, EXP PMID:7592702

citrate:proton symporter activity (molecular function, GO:0015531)
- citP: enables, EXP PMID:7592702

Organism: Leuconostoc mesenteroides subsp. mesenteroides
